Gene set: PMC4330385-supp Gkv024 nar-03005-x-2014-File010.pdf-36-TTN TTN
Species: Homo sapiens
Database: Enrichr library Rummagene kinases
Study: PMC4330385
Set type: gene sets mined from supplementary tables of open-access papers
Resource: https://rummagene.com/

Genes (20):
ANKAR, BOLL, CALCRL, CAVIN2, CCDC141, CERKL, DNAH7, FAM171B, FSIP2, HYCC2, ITGA4, ITGAV, NABP1, PGAP1, PPP1R1C, RFTN2, SATB2, SF3B1, TTN, TYW5
